Compound: Meclomen
Species: Homo sapiens
Database: DSigDB
Evidence: approved drug, PubChem bioassay activity

Targets (5):
- CYP3A4 (cytochrome P450 family 3 subfamily A member 4): Potency 12.5893 uM
- TP53 (tumor protein p53): Potency 26.6032 uM; Ratio Potency (uM) 28.1796 uM
- GMNN (geminin DNA replication inhibitor): Potency 26.6086 uM
- PPARG (peroxisome proliferator activated receptor gamma)
- CYP2C9 (cytochrome P450 family 2 subfamily C member 9): Potency 1.2589 uM
